Organism: Homo sapiens
Source: Rat Genome Database disease ontology annotations
Evidence codes: EXP inferred from experiment; IAGP association of genotype and phenotype

Genes annotated directly (1):
- AVPR2 (arginine vasopressin receptor 2): EXP from CTD; IAGP from ClinVar; IAGP from OMIM; 5 more

Disease: nephrogenic syndrome of inappropriate antidiuresis
A renal tubular transport disease characterized by inappropriate antidiuretic hormone secretion resulting in inability to excrete a free water load, inappropriately concentrated urine, and undetectable or low plasma arginine vasopressin levels that has material basis in hemizygous gain-of-function mutation in the AVPR2 gene on chromosome Xq28.
Identifier: DOID:0112121
Synonyms: NSIAD
Parent terms: is a X-linked recessive disease; is a inappropriate ADH syndrome; is a renal tubular transport disease
